PILOCARPINE
Homo sapiens, Enrichr library DGIdb Drug Targets 2024

Set type: protein targets of a drug or compound
Resource: https://dgidb.org/

Genes (10):
- CHAT (choline O-acetyltransferase)
- CHRM1 (cholinergic receptor muscarinic 1)
- PRL (prolactin)
- CHRM3 (cholinergic receptor muscarinic 3)
- NTF3 (neurotrophin 3)
- CHRM2 (cholinergic receptor muscarinic 2)
- ABCC1 (ATP binding cassette subfamily C member 1 (ABCC1 blood group))
- NTRK1 (neurotrophic receptor tyrosine kinase 1)
- FOS (Fos proto-oncogene, AP-1 transcription factor subunit)
- NTRK2 (neurotrophic receptor tyrosine kinase 2)
